# Cohen Hayden syndrome

Organism: Homo sapiens
Source: Enrichr library Rare Diseases GeneRIF ARCHS4 Predictions
Set type: genes associated with a disease
Resource: https://www.ncbi.nlm.nih.gov/gene/about-generif

Genes (200):
ADCY6, ADIPOR2, AFF4, ALPK2, ANKRD50, ANKRD52, AP1G1, ARFGEF2, ARHGAP35, ARHGEF12, ATL3, ATP13A3, BCL9L, BIRC6, BLTP1, BLTP2, BMPR2, BPNT2, CD46, CDC42BPB, CENPB, CEP350, CERS2, CHPF2, CLOCK,
CLTC, CNOT12, COL5A2, CPD, CPEB4, CREBZF, CSDE1, CSNK1A1, CTNNA1, CTNNB1, DDR2, DDX17, DIP2B, DLG1, DNAJC10, DNAJC13, DOCK1, DSP, EDEM3, EFR3A, EIF4B, EIF4G1, EPHB4, ERGIC1, ERO1B,
ESR1, ESYT2, FAM120A, FBN2, FERMT2, FKBP9, FLNA, FNDC3B, FNIP1, GNG12, GTF2IP4, GTF3C1, HAPSTR1, HDLBP, HECTD1, HIPK3, HUWE1, ICE1, IGF2R, IL6ST, INPPL1, INS, IPO7, IRS1, ITGA1,
ITGAV, ITGB1, ITPRIPL2, KDM2A, KDM5C, KIF13A, KIF1C, KIRREL1, KTN1, LAMB1, LAMB2, LAMC1, LIFR, LMO7, MACF1, MAP3K2, MBTPS1, MED13, MED13L, MYH9, MYO1B, MYO1C, MYOCD, NCKAP1, NCOA3,
NDST1, NEBL, NF1, NOTCH2, NPY4R, NPY4R2, NSD1, NUDT4, NUFIP2, NUMA1, PALLD, PANK3, PARVA, PATJ, PCMTD1, PCNX1, PDE4D, PFKFB2, PICALM, PIEZO1, PIK3C2A, PLK2, PLXNB2, PPP1R15B, PTAR1,
PTPN11, PTPRK, PZP, QPCT, RAD23B, RALGAPB, REEP3, RHOBTB3, RIC1, RICTOR, RIN2, RNF169, SCGN, SEC16A, SEC22B, SEC61A1, SEL1L, SEMA3C, SEMA5A, SERPINH1, SETD7, SH3PXD2A, SLC12A4, SLC35F5, SLC38A1,
SLC38A2, SLC39A7, SLK, SMAD6, SMURF1, SNX13, SNX18, SOS2, SP1, SP3, SPOPL, SPTBN1, STEAP4, STRN, STXBP5, TANC1, TAOK1, TAOK2, TASOR2, TBC1D9, TBX2, TCF20, TEAD1, TJP1, TM9SF3,
TMTC1, TNKS2, TNPO1, TRAPPC10, TRIO, TRIP12, TSPYL1, TWF1, UBE3C, UBP1, UBR3, UBR5, UGGT1, USP24, USP32, WDFY3, WWC3, XPO4, ZBTB42, ZC3H11A, ZC3H7B, ZDHHC2, ZDHHC20, ZDHHC5, ZFP91
